Organism: Homo sapiens
Source: CellMarker 2.0
Tissue: Undefined
Condition: normal

Marker genes (5):
- IRX2 (iroquois homeobox 2): experiment (PMID 31068696)
- GCG (glucagon): experiment (PMID 31068696)
- ISL1 (ISL LIM homeobox 1): experiment (PMID 31068696)
- ARX (aristaless related homeobox): experiment (PMID 31068696)
- CD36 (CD36 molecule (CD36 blood group)): experiment (PMID 31068696)

Cell type: Stem-cell-derived-alpha cell, Undefined
Papers: Charting cellular identity during human in vitro β-cell differentiation. Nature 2019 (PMID 31068696)
